Organism: Drosophila melanogaster
Source: Gene Ontology annotations
Aspect: biological process
Evidence codes: IBA biological aspect of ancestor

Genes annotated directly (1):
- Psf1 (Partner of Sld Five 1): involved in, IBA

GO term: DNA strand elongation involved in mitotic DNA replication
Any DNA strand elongation involved in mitotic cell cycle DNA replication.
Identifier: GO:1902983
Synonyms: DNA strand elongation involved in mitotic cell cycle DNA replication
Parent terms: is a DNA strand elongation involved in nuclear cell cycle DNA replication; is a mitotic cell cycle process; part of mitotic DNA replication
